Organism: Homo sapiens
Source: miEAA, GO Annotations indirect mature

microRNAs (249):
hsa-let-7a-5p, hsa-miR-106a-5p, hsa-miR-106b-3p, hsa-miR-106b-5p, hsa-miR-1197, hsa-miR-1268a, hsa-miR-1268b, hsa-miR-127-5p, hsa-miR-1273h-3p, hsa-miR-1275, hsa-miR-1276, hsa-miR-1295b-3p, hsa-miR-1303, hsa-miR-133a-5p, hsa-miR-1343-3p, hsa-miR-1343-5p, hsa-miR-138-5p, hsa-miR-142-3p, hsa-miR-145-5p, hsa-miR-1468-3p, hsa-miR-1468-5p, hsa-miR-146a-5p, hsa-miR-150-5p, hsa-miR-151a-5p, hsa-miR-151b,
hsa-miR-1537-3p, hsa-miR-1537-5p, hsa-miR-15a-3p, hsa-miR-17-3p, hsa-miR-17-5p, hsa-miR-181a-5p, hsa-miR-181b-5p, hsa-miR-183-5p, hsa-miR-186-5p, hsa-miR-18a-5p, hsa-miR-193b-3p, hsa-miR-1976, hsa-miR-19a-3p, hsa-miR-19b-3p, hsa-miR-203a-3p, hsa-miR-2054, hsa-miR-20a-5p, hsa-miR-20b-5p, hsa-miR-2113, hsa-miR-214-5p, hsa-miR-218-5p, hsa-miR-221-3p, hsa-miR-223-3p, hsa-miR-23a-3p, hsa-miR-23a-5p,
hsa-miR-23b-3p, hsa-miR-23b-5p, hsa-miR-24-3p, hsa-miR-26b-5p, hsa-miR-299-5p, hsa-miR-29b-1-5p, hsa-miR-29b-2-5p, hsa-miR-302a-3p, hsa-miR-302b-3p, hsa-miR-302c-3p, hsa-miR-302d-3p, hsa-miR-302e, hsa-miR-3074-5p, hsa-miR-3125, hsa-miR-3150a-3p, hsa-miR-3150a-5p, hsa-miR-3150b-5p, hsa-miR-3160-5p, hsa-miR-3166, hsa-miR-3175, hsa-miR-3180-5p, hsa-miR-3182, hsa-miR-3199, hsa-miR-320a-3p, hsa-miR-323b-3p,
hsa-miR-324-5p, hsa-miR-331-3p, hsa-miR-335-5p, hsa-miR-342-5p, hsa-miR-3609, hsa-miR-3652, hsa-miR-365a-5p, hsa-miR-365b-5p, hsa-miR-3660, hsa-miR-3680-3p, hsa-miR-371b-5p, hsa-miR-372-3p, hsa-miR-373-3p, hsa-miR-374c-5p, hsa-miR-375-3p, hsa-miR-3909, hsa-miR-3914, hsa-miR-3916, hsa-miR-3922-5p, hsa-miR-3928-3p, hsa-miR-3944-5p, hsa-miR-3973, hsa-miR-4262, hsa-miR-4271, hsa-miR-4279,
hsa-miR-4284, hsa-miR-4311, hsa-miR-4328, hsa-miR-4430, hsa-miR-4437, hsa-miR-4438, hsa-miR-4447, hsa-miR-4463, hsa-miR-4472, hsa-miR-4486, hsa-miR-4505, hsa-miR-452-5p, hsa-miR-4525, hsa-miR-4526, hsa-miR-4529-5p, hsa-miR-4643, hsa-miR-4645-3p, hsa-miR-4651, hsa-miR-4655-5p, hsa-miR-4664-5p, hsa-miR-4665-5p, hsa-miR-4666a-3p, hsa-miR-4717-5p, hsa-miR-4718, hsa-miR-4721,
hsa-miR-4722-3p, hsa-miR-4723-5p, hsa-miR-4725-3p, hsa-miR-4740-3p, hsa-miR-4747-5p, hsa-miR-4753-5p, hsa-miR-4766-5p, hsa-miR-4768-3p, hsa-miR-4771, hsa-miR-4775, hsa-miR-4779, hsa-miR-4786-5p, hsa-miR-4796-3p, hsa-miR-486-3p, hsa-miR-491-5p, hsa-miR-494-3p, hsa-miR-498-5p, hsa-miR-4999-5p, hsa-miR-5004-5p, hsa-miR-5010-5p, hsa-miR-503-5p, hsa-miR-505-3p, hsa-miR-5088-5p, hsa-miR-512-3p, hsa-miR-5190,
hsa-miR-5193, hsa-miR-5195-3p, hsa-miR-5196-3p, hsa-miR-5196-5p, hsa-miR-519d-3p, hsa-miR-520a-3p, hsa-miR-520b-3p, hsa-miR-520c-3p, hsa-miR-520d-3p, hsa-miR-520e-3p, hsa-miR-520g-3p, hsa-miR-520h, hsa-miR-521, hsa-miR-526b-3p, hsa-miR-532-5p, hsa-miR-545-3p, hsa-miR-548ac, hsa-miR-548ae-3p, hsa-miR-548ah-3p, hsa-miR-548ah-5p, hsa-miR-548aj-3p, hsa-miR-548aj-5p, hsa-miR-548am-3p, hsa-miR-548aq-3p, hsa-miR-548aw,
hsa-miR-548bb-3p, hsa-miR-548d-3p, hsa-miR-548f-5p, hsa-miR-548g-5p, hsa-miR-548h-3p, hsa-miR-548j-3p, hsa-miR-548x-3p, hsa-miR-548x-5p, hsa-miR-548z, hsa-miR-552-5p, hsa-miR-5687, hsa-miR-5698, hsa-miR-5704, hsa-miR-576-3p, hsa-miR-5787, hsa-miR-583, hsa-miR-585-3p, hsa-miR-590-3p, hsa-miR-605-5p, hsa-miR-608, hsa-miR-6131, hsa-miR-6134, hsa-miR-615-3p, hsa-miR-625-5p, hsa-miR-628-5p,
hsa-miR-634, hsa-miR-642a-3p, hsa-miR-642b-3p, hsa-miR-647, hsa-miR-6514-3p, hsa-miR-655-3p, hsa-miR-660-3p, hsa-miR-665, hsa-miR-6727-3p, hsa-miR-6737-5p, hsa-miR-6742-3p, hsa-miR-6747-3p, hsa-miR-6747-5p, hsa-miR-6756-5p, hsa-miR-6763-5p, hsa-miR-6766-5p, hsa-miR-6778-3p, hsa-miR-6780b-5p, hsa-miR-6783-3p, hsa-miR-6811-3p, hsa-miR-6812-5p, hsa-miR-6819-5p, hsa-miR-6821-5p, hsa-miR-6825-5p, hsa-miR-6828-5p,
hsa-miR-6842-3p, hsa-miR-6847-3p, hsa-miR-6847-5p, hsa-miR-6852-5p, hsa-miR-6859-5p, hsa-miR-6870-5p, hsa-miR-7111-5p, hsa-miR-7151-3p, hsa-miR-7152-5p, hsa-miR-7155-5p, hsa-miR-7156-3p, hsa-miR-7704, hsa-miR-7844-5p, hsa-miR-7849-3p, hsa-miR-7977, hsa-miR-8052, hsa-miR-8068, hsa-miR-877-5p, hsa-miR-92a-2-5p, hsa-miR-92a-3p, hsa-miR-93-5p, hsa-miR-939-3p, hsa-miR-939-5p, hsa-miR-99b-3p

microRNA set: positive regulation of bone resorption (GO:0045780)
